Transcription factor: TBX20 (T-box transcription factor 20)
Species: Homo sapiens
Database: TFLink, small-scale evidence

Targets (1):
- FGF10 (fibroblast growth factor 10): inferred by curator [TRRUST]; PMID 22303449, 29087512
